Focal Hepatic Necrosis MP:0001656
Mus musculus, Enrichr library MGI Mammalian Phenotype Level 4 2024

Set type: genes associated with a phenotype
Resource: http://www.informatics.jax.org/

Genes (14):
Abcb4, C3, Fasl, Fas, Fga, Ifng, Igfbp1, Krt18, Lgals3, Nf1, Nr1h4, Proc, Spta1, Tlr4
